Ornithosis
Homo sapiens, Harmonizome dataset DISEASES Text-mining Gene-Disease Association Evidence Scores 2025

A primary bacterial infectious disease that results_in systemic infection, has_material_basis_in Chlamydia psittaci, which is transmitted_by inhaling aerosolized dried droppings or transmitted_by contact with infected birds. The infection has_symptom fever, has_symptom headache, has_symptom rash, has_symptom chills, and has_symptom pneumonia. (Human Disease Ontology, DOID_11262)

Set type: disease
Association: gene-disease associations from automated text-mining of biomedical literature
Measurement: association by text-mining

Genes (32):
- CRP (C-reactive protein)
- QRSL1 (glutaminyl-tRNA amidotransferase subunit QRSL1)
- CKMT2 (creatine kinase, mitochondrial 2)
- CKMT1B (creatine kinase, mitochondrial 1B)
- CKB (creatine kinase B)
- CKM (creatine kinase, M-type)
- PIK3C2A (phosphatidylinositol-4-phosphate 3-kinase catalytic subunit type 2 alpha)
- GPT (glutamic--pyruvic transaminase)
- IZUMO1 (izumo sperm-oocyte fusion 1)
- MB (myoglobin)
- HSPD1 (heat shock protein family D (Hsp60) member 1)
- IFITM10 (interferon induced transmembrane protein 10)
- LEMD3 (LEM domain containing 3)
- IFNG (interferon gamma)
- ALB (albumin)
- SNAPIN (SNAP associated protein)
- GRPEL1 (GrpE like 1, mitochondrial)
- IL6 (interleukin 6)
- COPB1 (coat protein complex I subunit beta 1)
- IFIT5 (interferon induced protein with tetratricopeptide repeats 5)
- CREG1 (cellular repressor of E1A stimulated genes 1)
- TENM2 (teneurin transmembrane protein 2)
- HTRA1 (HtrA serine peptidase 1)
- PXDNL (peroxidasin like)
- PXDN (peroxidasin)
- CPN1 (carboxypeptidase N subunit 1)
- CD4 (CD4 molecule)
- IL10 (interleukin 10)
- MOSPD3 (motile sperm domain containing 3)
- ST8SIA2 (ST8 alpha-N-acetyl-neuraminide alpha-2,8-sialyltransferase 2)
- TXNL1 (thioredoxin like 1)
- S100A8 (S100 calcium binding protein A8)
